protein-lysine 6-oxidase activity
Mus musculus, Gene Ontology annotations

Catalysis of the reaction: L-lysyl-[protein] + O2 + H2O = (S)-2-amino-6-oxohexanoyl-[protein] + H2O2 + NH4+.

Identifier: GO:0004720
Parent terms: is a oxidoreductase activity, acting on the CH-NH2 group of donors, oxygen as acceptor; is a catalytic activity, acting on a protein
Aspect: molecular function
Evidence codes: IBA biological aspect of ancestor; IDA direct assay; IEA electronic annotation; ISO sequence orthology; ISS sequence or structural similarity

Genes annotated directly (5):
- Lox (lysyl oxidase): enables, IDA (occurs in skin) PMID:14140; IDA (occurs in brainstem) PMID:14741400; IDA (occurs in fibroblast) PMID:16192629; IDA (occurs in vascular associated smooth muscle cell; occurs in aorta) PMID:16192629; 6 more
- Loxl1 (lysyl oxidase-like 1): enables, IDA PMID:14745449; IEA; IBA
- Loxl2 (lysyl oxidase-like 2): enables, IEA; ISS; IBA; ISO
- Loxl3 (lysyl oxidase-like 3): enables, IDA PMID:26954549; IEA; ISS; IBA; 1 more
- Loxl4 (lysyl oxidase-like 4): enables, IDA PMID:11292829; IEA; ISS; IBA; 1 more
